# 1,4-alpha-glucan branching enzyme activity

Organism: Xenopus laevis
Source: Gene Ontology annotations
Aspect: molecular function
Evidence codes: IEA electronic annotation

Catalysis of the transfer of a segment of a (1->4)-alpha-D-glucan chain to a primary hydroxyl group in a similar glucan chain.

Genes annotated directly (2):
- gbe1.L (glucan (1,4-alpha-), branching enzyme 1 L homeolog): enables, IEA
- gbe1.S (glucan (1,4-alpha-), branching enzyme 1 S homeolog): enables, IEA

Identifier: GO:0003844
Synonyms: 1,4-alpha-D-glucan:1,4-alpha-D-glucan 6-alpha-D-(1,4-alpha-D-glucano)-transferase activity; 1,4-glucan-6-(1,4-glucano)-transferase activity
Parent terms: is a hexosyltransferase activity
